Mitochondrial Fragmentation Involved in Apoptotic Process (GO:0043653)
Homo sapiens, Enrichr library GO Biological Process 2026

Set type: genes annotated to a Gene Ontology biological process
Resource: http://www.geneontology.org/

Genes (9):
- ATG3 (autophagy related 3)
- BAX (BCL2 associated X, apoptosis regulator)
- BNIP3 (BCL2 interacting protein 3)
- BNIP3L (BCL2 interacting protein 3 like)
- CCAR2 (cell cycle and apoptosis regulator 2)
- DNM1L (dynamin 1L)
- ERBB4 (erb-b2 receptor tyrosine kinase 4)
- PTPMT1 (protein tyrosine phosphatase mitochondrial 1)
- VPS35 (VPS35 retromer complex component)
